GO term: acylglycerol kinase activity
Species: Macaca mulatta
Database: Gene Ontology annotations
Description: Catalysis of the reaction: ATP + acylglycerol = ADP + acyl-sn-glycerol 3-phosphate.
Identifier: GO:0047620
Parent terms: is a kinase activity; is a phosphotransferase activity, alcohol group as acceptor
Aspect: molecular function
Evidence codes: IBA biological aspect of ancestor; IEA electronic annotation

Genes annotated directly (2):
- DGKA (diacylglycerol kinase alpha): enables, IEA
- AGK (acylglycerol kinase): enables, IBA; IEA
